sst2
Homo sapiens, Harmonizome dataset GeneRIF Biological Term Annotations

Set type: biological term
Association: gene-biological term associations from literature-supported statements describing functions of genes
Measurement: association by literature curation

Genes (13):
CORT, ERBB2, FLNA, IL10, IL33, IL33R, IL6, RGS4, SLC6A2, SSTR2, SSTR5, ST2, THBS1
